Organism: Homo sapiens
Source: Harmonizome dataset COSMIC Cell Line Gene Mutation Profiles
Set type: cell line
Association: gene-cell line associations by mutation of gene in cell line
Measurement: gene mutation by data aggregation

Genes (243):
APBA2, TMEM183A, NCOR2, SH2B3, POLR3GL, NETO2, TLE5, ROBO2, BAIAP3, KMT2E, KRABD5, ANK1, FAT1, PKHD1L1, MXRA5, MRPS27, IGDCC4, DEFB113, NOBOX, BOC, PURG, DDX60, TRIO, TCP11, NACA,
IL10RA, ATG2A, KIAA1958, IFNGR1, AAK1, DNAH8, DOP1B, GRSF1, FKBP6, TAS2R39, ECE2, HSF5, SLC7A9, AGXT2, KIR2DS4, NRG1, KRTAP10-9, GPR32, TXNL4A, LRRC53, FAR2, FER, TATDN1, EPB42, RTL6,
MUC6, ZNF675, LRFN5, NWD2, ADGRV1, TTC28, VSTM2L, BEND5, POM121, SPNS3, CADPS, CEACAM6, HDLBP, FLRT2, PNPLA6, PLXNB3, KRT73, FEZF2, EXTL3, MCMBP, POLR2A, CA5A, XPO4, XKR5, CADM4,
RASGEF1C, ADAMTS8, OLFM1, GET3, GPC2, JAG1, TMEM14B, MVD, SGK2, IGSF10, SIGLEC12, LY75, GABRR1, NEK11, MACROH2A2, MYSM1, MINDY1, SLC35A4, GOLGA4, LOC541473, MMEL1, FRMPD3, ACTL8, RYR3, NMNAT2,
IGHMBP2, ANKH, PABPN1, FRG1BP, LRIT3, SPTAN1, EPB41L4A, KIF15, OR13C9, LOX, COL1A2, HLA-B, F13A1, CSF2RB, MYO18A, NCOA6, PDF, C4B, RHO, CCNA1, MMRN1, DEPDC1B, ZNF493, CABP4, GNG12,
ALDH1L1, CDC42BPA, KRTAP5-5, DIDO1, SPOCD1, PLXNA2, DDX31, DDIT4L, NOTCH2, KIAA1671, CPAMD8, RNF169, NOC3L, OR9G1, LGALS9, ZFP42, TGS1, NLRP6, PXDN, NPFFR2, S1PR3, VPS13B, CEP350, BTLA, TCP10L,
KLK3, CNOT12, UROC1, OR5AS1, FRG1, DHH, ABCB5, MUC16, OR4C46, HLA-C, ADAMTSL5, WDR11, MOCOS, RFT1, RTTN, BBX, LY9, KPNA3, RDH10, TMEM132B, MROH2A, CFL1, KIAA1217, TRIM64B, RAD50,
LZTR1, MYOM2, DHX35, LRP2, ZFYVE26, TANC2, ZNF224, SETD2, CCNT1, FLNC, NBR1, GLUD1, NADK, YIPF1, IREB2, MUC12, HTR3A, ITPR1, IL18R1, MYO6, PRPF38B, POTEH, ZNF574, SLC33A1, OTX2,
RHOXF2B, CSAD, RPUSD4, C8G, SIGLEC10, PHTF1, RBL2, KALRN, PLG, ZNF597, TNXB, ZNF44, GRM4, USP17L2, TOP3A, PRDM4, CCT4, SVIL, MT1E, DOCK7, DAAM2, TTN, RASAL1, SLFN12L, GJD2,
TRIM55, SLC22A4, ASPM, TSPAN33, PARP12, ADAMTS16, CEL, CSHL1, DOCK5, ASPN, SAMSN1, DENND1A, MRI1, C4A, TESK1, TMEM182, EPPK1, BTN2A1

Set: EHEB
Human chronic B cell leukemia cell line;established from the peripheral blood of a 69-year-old woman with B-CLL (chronic lymphocytic leukemia) prior treatment by EBV-transformation in 1988; cell line may represent rather a B-lymphoblastoid cell line than a bona fide B-CLL cell line. (BRENDA Tissue and Enzyme Source Ontology, BTO_0003276)
